GO term: histone H3K56 acetyltransferase activity
Species: Nakaseomyces glabratus CBS 138
Database: Gene Ontology annotations
Description: Catalysis of the reaction: acetyl-CoA + histone H3 L-lysine (position 56) = CoA + histone H3 N6-acetyl-L-lysine (position 56).
Identifier: GO:0032931
Synonyms: histone acetylase activity (H3-K56 specific); histone acetyltransferase activity (H3-K56 specific); histone H3-K56 acetyltransferase activity; histone lysine N-acetyltransferase activity (H3-K56 specific)
Parent terms: is a histone H3 acetyltransferase activity
Aspect: molecular function
Evidence codes: IEA electronic annotation

Genes annotated directly (1):
- CAGL0D05786g: enables, IEA
